Organism: Homo sapiens
Source: Rat Genome Database disease ontology annotations
Evidence codes: IAGP association of genotype and phenotype

Genes annotated directly (2):
- DTNA (dystrobrevin alpha): IAGP from ClinVar PMID:25741868
- MLIP (muscular LMNA interacting protein): IAGP from ClinVar; IAGP from ClinVar PMID:25741868

Disease: Myopathy with myalgia, increased serum creatine kinase, and with or without episodic rhabdomyolysis
Identifier: DOID:9009406
Synonyms: MMCKR
Parent terms: is a myopathy; is a Myalgia
Child terms with annotated genes: myopathy with myalgia, increased serum creatine kinase, and with or without episodic rhabdomyolysis 1 (1); myopathy with myalgia, increased serum creatine kinase, and with or without episodic rhabdomyolysis 2 (1)
